Organism: Homo sapiens
Source: miEAA, miRPathDB GO Biological process mature

microRNAs (45):
hsa-miR-100-5p hsa-miR-101-3p hsa-miR-106a-5p hsa-miR-130a-3p hsa-miR-135a-5p hsa-miR-135b-5p hsa-miR-138-5p hsa-miR-140-5p hsa-miR-141-3p hsa-miR-144-3p hsa-miR-144-5p hsa-miR-145-5p hsa-miR-146a-5p hsa-miR-181a-5p hsa-miR-191-5p hsa-miR-199a-5p hsa-miR-200b-3p hsa-miR-200c-3p hsa-miR-203a-3p hsa-miR-204-5p hsa-miR-205-5p hsa-miR-21-5p hsa-miR-211-5p hsa-miR-214-3p hsa-miR-26a-5p
hsa-miR-29a-3p hsa-miR-29b-3p hsa-miR-30b-5p hsa-miR-342-5p hsa-miR-34a-5p hsa-miR-34c-5p hsa-miR-410-3p hsa-miR-422a hsa-miR-449a hsa-miR-452-5p hsa-miR-4693-5p hsa-miR-506-3p hsa-miR-515-5p hsa-miR-519e-5p hsa-miR-543 hsa-miR-5701 hsa-miR-574-3p hsa-miR-590-5p hsa-miR-630 hsa-miR-9-5p

microRNA set: heart valve morphogenesis
